Formation of Fibrin Clot (Clotting Cascade)
Homo sapiens, miEAA, miRPathDB Reactome mature

microRNAs (2):
- hsa-miR-29a-3p
- hsa-miR-29b-3p
